Organism: Bos taurus
Source: Gene Ontology annotations
Aspect: cellular component
Evidence codes: IEA electronic annotation

Genes annotated directly (1):
- ACTG1 (actin gamma 1): located in, IEA

GO term: basal body patch
The region in the apical portion of multiciliated epithelial cells where the ciliary basal bodies cluster.
Identifier: GO:0120220
Synonyms: centriolar patch
Parent terms: is a cellular anatomical structure; part of apical part of cell
